Organism: Homo sapiens
Source: miEAA, GO Annotations indirect mature

microRNAs (81):
hsa-miR-664b-3p, hsa-miR-1343-3p, hsa-miR-5189-5p, hsa-miR-3074-5p, hsa-miR-6749-3p, hsa-miR-5100, hsa-miR-4526, hsa-miR-6728-3p, hsa-miR-3187-5p, hsa-miR-8073, hsa-miR-6843-3p, hsa-miR-495-5p, hsa-miR-6790-3p, hsa-miR-5696, hsa-miR-548bb-3p, hsa-miR-548h-3p, hsa-miR-208a-5p, hsa-miR-6719-3p, hsa-miR-548j-3p, hsa-miR-221-5p, hsa-miR-595, hsa-miR-6821-3p, hsa-miR-30a-5p, hsa-miR-335-3p, hsa-miR-4421,
hsa-miR-4691-5p, hsa-miR-3663-5p, hsa-miR-548d-3p, hsa-miR-27b-5p, hsa-miR-548ah-3p, hsa-miR-6895-3p, hsa-miR-26b-5p, hsa-miR-208b-5p, hsa-miR-1298-3p, hsa-miR-92a-3p, hsa-miR-548ac, hsa-miR-129-5p, hsa-miR-5582-3p, hsa-miR-6756-3p, hsa-miR-6792-3p, hsa-miR-215-5p, hsa-miR-203a-3p, hsa-miR-378a-5p, hsa-miR-744-5p, hsa-miR-339-5p, hsa-miR-593-3p, hsa-miR-382-5p, hsa-miR-548am-3p, hsa-miR-6848-3p, hsa-miR-3660,
hsa-miR-744-3p, hsa-miR-378g, hsa-miR-1288-5p, hsa-miR-6818-3p, hsa-miR-4256, hsa-miR-6131, hsa-miR-612, hsa-miR-5699-3p, hsa-miR-6730-3p, hsa-miR-6783-3p, hsa-miR-7152-5p, hsa-miR-548ae-3p, hsa-miR-2355-5p, hsa-miR-548z, hsa-miR-579-3p, hsa-miR-192-5p, hsa-miR-16-5p, hsa-miR-155-5p, hsa-miR-7113-3p, hsa-miR-4424, hsa-miR-4486, hsa-miR-1285-3p, hsa-miR-548x-3p, hsa-miR-548aj-3p, hsa-miR-3942-3p,
hsa-miR-6860, hsa-miR-487b-3p, hsa-miR-4762-3p, hsa-miR-27a-5p, hsa-miR-3124-3p, hsa-miR-548aq-3p

microRNA set: protein K69-linked ufmylation (GO:1990592)
